Organism: Caenorhabditis elegans
Source: Gene Ontology annotations
Aspect: molecular function
Evidence codes: IBA biological aspect of ancestor; IEA electronic annotation; IPI physical interaction

Genes annotated directly (3):
- mab-20 (Semaphorin-2A): enables, IPI with plx-2 PMID:17507686; IEA; IBA
- smp-1 (Sema domain-containing protein;Semaphorin-1A): enables, IPI with plx-1 PMID:11959816; IEA; IBA
- smp-2 (Sema domain-containing protein): enables, IEA; IBA

GO term: semaphorin receptor binding
Binding to a semaphorin receptor.
Identifier: GO:0030215
Parent terms: is a signaling receptor binding
